Organism: Homo sapiens
Source: Enrichr library Enrichr Users Contributed Lists 2020
Set type: gene lists contributed by users
Resource: https://maayanlab.cloud/Enrichr

Genes (135):
RBBP7 KRT6A ARFGAP3 KRT6C RTP4 SNTA1 DRG1 IDH3B EXOC4 CSNK2B KPNA4 PLRG1 ZNF148 TPM1 FBXO46 ZFP36L2 DPF2 SF3B4 MTHFD2 PDLIM4 LOXL1 CDC42 S100A10 IFI35 IMMT
HSPA4 SIPA1L1 TXNDC5 AHCY PARP12 ADSL SLC25A24 EDC4 USP10 SF3B6 USP4 SNRPB2 RPF2 CIT MLEC TMEM43 COPS6 KRT6B RANBP2 HIC2 SMG6 MIB1 MICALL2 FRS2 HDAC1
MYO1G UPF1 NCAPG2 SGCD ATP1A1 SH3BGRL CP TXLNA USO1 SEPTIN2 PPIB DUT NCAPG PDE8A BST2 AP2S1 TBL3 DNAJC9 MPDZ CARD10 TNPO1 SDHB IK MYO5A CC2D1A
DDX41 ENO2 PDLIM2 RBM10 ARPC3 CBFB ARHGDIA HSPA14 BUD31 EPS8 MRPS34 PIP4P1 SEC22B USP7 LONP1 PNKP ALDH2 SEPTIN9 YME1L1 PUM3 DDX21 THBS2 EIF3K FAR1 SERPINH1
PRPF38B SFXN3 SRSF6 TRIM21 HSPA9 DDX50 SSR1 CNBP LOXL4 TBC1D15 RPS27 ENO3 ZNF622 LMNB1 GMPS DOCK6 LONP2 TMEM176B COBLL1 GTPBP4 PSMA4 TNRC6B PDLIM1 HSPB1 MECP2
SRSF9 ACTR1B ITCH GJC1 MCRIP1 SNU13 TREX1 XPO1 EPHA2 SEC31A

Gene list: interact with tia1
